Compound: PD232974
Species: Homo sapiens
Database: Probes & Drugs

Targets (4):
- IMPA1 (inositol monophosphatase 1): biochemical pActivity 6.8
- NPC1 (NPC intracellular cholesterol transporter 1): biochemical pActivity 5.5
- RAB9A (RAB9A, member RAS oncogene family): biochemical pActivity 5.4
- SMN1 (survival of motor neuron 1, telomeric): biochemical pActivity 4.8
